Organism: Rattus norvegicus
Source: TransmiR v3, literature

Activated microRNAs (2):
- rno-mir-128: PMID 26553132
- rno-mir-2861: bone marrow mesenchymal stem cells, ChIP; PMID 34709507

Transcription factor: Tp53 (tumor protein p53)
